Compound: PD233409
Species: Homo sapiens
Database: Probes & Drugs

Targets (4):
- ALDH1A1 (aldehyde dehydrogenase 1 family member A1): biochemical pActivity 4.5
- HSD17B10 (hydroxysteroid 17-beta dehydrogenase 10): biochemical pActivity 5.2
- KDM4E (lysine demethylase 4E): biochemical pActivity 4.55
- AMPC: biochemical pActivity 5.4
